Organism: Homo sapiens
Source: Harmonizome dataset HMDB Metabolites of Enzymes
Set type: metabolite
Association: protein-metabolite associations by manual literature curation
Measurement: association by literature curation

Genes (34):
- APOA1 (apolipoprotein A1)
- APOA4 (apolipoprotein A4)
- APOA5 (apolipoprotein A5)
- APOB (apolipoprotein B)
- APOC3 (apolipoprotein C3)
- APOE (apolipoprotein E)
- CD36 (CD36 molecule (CD36 blood group))
- CEL (carboxyl ester lipase)
- CES1 (carboxylesterase 1)
- CETP (cholesteryl ester transfer protein)
- CPT1A (carnitine palmitoyltransferase 1A)
- CPT1B (carnitine palmitoyltransferase 1B)
- CPT2 (carnitine palmitoyltransferase 2)
- DGAT1 (diacylglycerol O-acyltransferase 1)
- DGAT2 (diacylglycerol O-acyltransferase 2)
- LIPA (lipase A, lysosomal acid type)
- LIPC (lipase C, hepatic type)
- LIPE (lipase E, hormone sensitive type)
- LIPF (lipase F, gastric type)
- LIPG (lipase G, endothelial type)
- LPL (lipoprotein lipase)
- MGLL (monoglyceride lipase)
- MOGAT1 (monoacylglycerol O-acyltransferase 1)
- MOGAT2 (monoacylglycerol O-acyltransferase 2)
- MOGAT3 (monoacylglycerol O-acyltransferase 3)
- MTTP (microsomal triglyceride transfer protein)
- P4HB (prolyl 4-hydroxylase subunit beta)
- PLB1 (phospholipase B1)
- PNLIP (pancreatic lipase)
- PNLIPRP1 (pancreatic lipase related protein 1)
- PNLIPRP2 (pancreatic lipase related protein 2 (gene/pseudogene))
- PNPLA3 (patatin like domain 3, 1-acylglycerol-3-phosphate O-acyltransferase)
- PNPLA4 (patatin like domain 4, phospholipase and triacylglycerol lipase)
- SLC27A1 (solute carrier family 27 member 1)

Gene list: TG(18:3(6Z,9Z,12Z)/22:5(4Z,7Z,10Z,13Z,16Z)/20:2n6)
Link: http://www.hmdb.ca/metabolites/HMDB53154
